Organism: Homo sapiens
Source: Enrichr library Rummagene signatures
Set type: gene sets mined from supplementary tables of open-access papers
Resource: https://rummagene.com/

Labelled up (25):
- APOBEC3B (apolipoprotein B mRNA editing enzyme catalytic subunit 3B)
- APOBEC3D (apolipoprotein B mRNA editing enzyme catalytic subunit 3D)
- APOBEC3F (apolipoprotein B mRNA editing enzyme catalytic subunit 3F)
- APOBEC3G (apolipoprotein B mRNA editing enzyme catalytic subunit 3G)
- APOBEC3H (apolipoprotein B mRNA editing enzyme catalytic subunit 3H)
- CD74 (CD74 molecule)
- CD79A (CD79a molecule)
- CST3 (cystatin C)
- FCRL3 (Fc receptor like 3)
- FCRL5 (Fc receptor like 5)
- IFI44 (interferon induced protein 44)
- IFITM2 (interferon induced transmembrane protein 2)
- IFITM3 (interferon induced transmembrane protein 3)
- IFNG (interferon gamma)
- JCHAIN (joining chain of multimeric IgA and IgM)
- JUN (Jun proto-oncogene, AP-1 transcription factor subunit)
- MZB1 (marginal zone B and B1 cell specific protein)
- NEFL (neurofilament light chain)
- PLSCR1 (phospholipid scramblase 1)
- POU2AF1 (POU class 2 homeobox associating factor 1)
- SCN3A (sodium voltage-gated channel alpha subunit 3)
- TMEM176A (transmembrane protein 176A)
- TMEM176B (transmembrane protein 176B)
- TNFRSF17 (TNF receptor superfamily member 17)
- VPREB3 (V-set pre-B cell surrogate light chain 3)

Set: PMC6466794-13075 2019 1862 MOESM2 ESM.docx-0-Up-regulated Genes 2-Fold
Study: PMC6466794
